# galactokinase activity

Organism: Xenopus tropicalis
Source: Gene Ontology annotations
Aspect: molecular function
Evidence codes: IBA biological aspect of ancestor; IEA electronic annotation

Catalysis of the reaction: D-galactose + ATP = alpha-D-galactose 1-phosphate + ADP + 2 H+.

Genes annotated directly (2):
- galk2 (galactokinase 2): enables, IEA; IBA
- galk1 (galactokinase 1): enables, IEA; IBA

Identifier: GO:0004335
Parent terms: is a phosphotransferase activity, alcohol group as acceptor; is a carbohydrate kinase activity
